# Hormone refractory breast cancer

Organism: Homo sapiens
Source: DisGeNET, all sources
Class: Neoplastic Process

Score below 0.1, mostly text-mined (15):
ESR1, BCL2, CAV1, ERBB2, ESR2, HRG, IGF1R, SNAI1, TMPO, SLC39A7, TAM, EDIL3, SLC38A2, HHAT, TGM7

UMLS: C4049259
